Organism: Mus musculus
Source: miEAA, miRWalk Pathways mature

microRNAs (13):
mmu-let-7b-5p, mmu-miR-149-5p, mmu-miR-181a-5p, mmu-miR-19b-3p, mmu-miR-27a-3p, mmu-miR-301b-3p, mmu-miR-30e-5p, mmu-miR-324-3p, mmu-miR-340-5p, mmu-miR-34b-5p, mmu-miR-362-5p, mmu-miR-758-3p, mmu-miR-9-5p

microRNA set: mmu00410 beta Alanine metabolism
